# primary ciliary dyskinesia 42

Organism: Homo sapiens
Source: Alliance of Genome Resources disease annotations
Evidence codes: IAGP association of genotype and phenotype

A primary ciliary dyskinesia characterized by severe reduction or absence of multiple motile cilia in respiratory epithelia, onset of respiratory insufficiency soon after birth, recurrent upper and lower respiratory infections, and absence of laterality defects that has material basis in homozygous or compound heterozygous mutation in the MCIDAS gene on chromosome 5q11.2.

Associated genes (1):
- MCIDAS (multiciliate differentiation and DNA synthesis associated cell cycle protein): implicated, IAGP

Identifier: DOID:0111855
Synonyms: CILD42; MCIDAS-RELATED CONDITION; primary ciliary dyskinesia 42 without situs inversus
Parent terms: is a autosomal recessive disease; is a primary ciliary dyskinesia
